microRNA set: SYNPO
Species: Homo sapiens
Database: miEAA, NPInter mature

microRNAs (11):
- hsa-miR-182-3p
- hsa-miR-214-3p
- hsa-miR-628-3p
- hsa-miR-498-5p
- hsa-miR-1184
- hsa-miR-1233-3p
- hsa-miR-668-3p
- hsa-miR-330-3p
- hsa-miR-506-3p
- hsa-miR-761
- hsa-miR-130b-3p
